Transcription factor: HOXA3 (homeobox A3)
Species: Homo sapiens
Database: TransmiR v3, ChIP-seq

Level 1: binding at a predicted promoter (202):
hsa-mir-107, hsa-mir-4800, hsa-mir-6777, hsa-mir-5692c-2, hsa-mir-1302-10, hsa-mir-1843, hsa-mir-6753, hsa-mir-4508, hsa-mir-1538, hsa-mir-181a-2, hsa-mir-4795, hsa-mir-4748, hsa-mir-885, hsa-mir-3134, hsa-mir-6721, hsa-mir-6772, hsa-mir-4755, hsa-mir-130b, hsa-mir-339, hsa-mir-1184-1, hsa-mir-4665, hsa-mir-6872, hsa-mir-101-2, hsa-mir-6823, hsa-mir-5787,
hsa-mir-1305, hsa-mir-455, hsa-mir-3193, hsa-mir-3675, hsa-mir-4728, hsa-mir-4757, hsa-mir-1233-1, hsa-mir-6515, hsa-mir-5004, hsa-mir-6505, hsa-mir-33b, hsa-mir-4716, hsa-mir-1180, hsa-mir-3908, hsa-mir-6129, hsa-mir-3661, hsa-mir-563, hsa-mir-3648-2, hsa-mir-638, hsa-mir-3202-1, hsa-mir-617, hsa-mir-7112, hsa-mir-10396a, hsa-mir-4751, hsa-mir-10397,
hsa-mir-7-1, hsa-mir-27b, hsa-mir-191, hsa-mir-4690, hsa-mir-3184, hsa-mir-26a-1, hsa-mir-486-1, hsa-mir-548al, hsa-mir-26a-2, hsa-mir-6077, hsa-mir-3150b, hsa-mir-1302-3, hsa-mir-4999, hsa-mir-29c, hsa-mir-4488, hsa-mir-335, hsa-mir-10396b, hsa-mir-4479, hsa-mir-6744, hsa-mir-340, hsa-mir-6870, hsa-mir-10395, hsa-mir-5188, hsa-mir-6825, hsa-mir-12130,
hsa-mir-6859-2, hsa-mir-29b-2, hsa-mir-197, hsa-mir-12122, hsa-mir-6835, hsa-mir-4754, hsa-mir-5687, hsa-mir-4726, hsa-mir-1301, hsa-mir-1205, hsa-mir-6724-1, hsa-mir-6081, hsa-mir-425, hsa-mir-6736, hsa-mir-4696, hsa-mir-301b, hsa-mir-6724-3, hsa-mir-12136, hsa-mir-5087, hsa-mir-4437, hsa-mir-4667, hsa-mir-3178, hsa-mir-3921, hsa-mir-626, hsa-mir-24-1,
hsa-mir-4784, hsa-mir-12121, hsa-mir-3180-4, hsa-mir-4638, hsa-mir-4672, hsa-mir-5703, hsa-mir-4660, hsa-mir-212, hsa-mir-23b, hsa-mir-1206, hsa-mir-219a-1, hsa-mir-4678, hsa-mir-4633, hsa-mir-1234, hsa-mir-153-2, hsa-mir-5093, hsa-mir-3913-1, hsa-mir-658, hsa-mir-146b, hsa-mir-6789, hsa-mir-6796, hsa-mir-4256, hsa-mir-608, hsa-mir-10394, hsa-mir-6756,
hsa-mir-7-3, hsa-mir-10398, hsa-mir-6842, hsa-mir-564, hsa-mir-3180-3, hsa-mir-6737, hsa-mir-129-2, hsa-mir-1252, hsa-mir-3155a, hsa-mir-12128, hsa-mir-12127, hsa-mir-6529, hsa-mir-4734, hsa-mir-4746, hsa-mir-3622b, hsa-mir-6764, hsa-mir-1227, hsa-mir-3928, hsa-mir-3648-1, hsa-mir-4797, hsa-mir-6833, hsa-mir-132, hsa-mir-4714, hsa-mir-196a-1, hsa-mir-651,
hsa-mir-657, hsa-mir-635, hsa-mir-10523, hsa-mir-618, hsa-mir-1250, hsa-mir-4785, hsa-mir-4733, hsa-mir-12119, hsa-mir-4520-2, hsa-mir-6793, hsa-mir-4687, hsa-mir-4793, hsa-mir-5696, hsa-mir-6810, hsa-mir-1207, hsa-mir-5707, hsa-mir-3124, hsa-mir-6787, hsa-mir-11401, hsa-mir-3913-2, hsa-mir-548f-3, hsa-mir-21, hsa-mir-4522, hsa-mir-9898, hsa-mir-922,
hsa-mir-8075, hsa-mir-10401, hsa-mir-4706, hsa-mir-6775, hsa-mir-6724-4, hsa-mir-548aw, hsa-mir-1343, hsa-mir-6073, hsa-mir-6755, hsa-mir-338, hsa-mir-670, hsa-mir-595, hsa-mir-6080, hsa-mir-718, hsa-mir-1271, hsa-mir-4737, hsa-mir-613, hsa-mir-5584, hsa-mir-3145, hsa-mir-7705, hsa-mir-3691, hsa-mir-3680-2, hsa-mir-7976, hsa-mir-181b-2, hsa-mir-632,
hsa-mir-9986, hsa-mir-190a

Level 2: binding at a promoter supported by high-throughput data (374):
hsa-let-7f-2, hsa-let-7g, hsa-let-7i, hsa-mir-103a-1, hsa-mir-103a-2, hsa-mir-106b, hsa-mir-1181, hsa-mir-1204, hsa-mir-1226, hsa-mir-1236, hsa-mir-1244-1, hsa-mir-1248, hsa-mir-1253, hsa-mir-1254-1, hsa-mir-1255b-2, hsa-mir-1266, hsa-mir-1268b, hsa-mir-1273c, hsa-mir-1273d, hsa-mir-1278, hsa-mir-1281, hsa-mir-1285-1, hsa-mir-1287, hsa-mir-1288, hsa-mir-1289-1,
hsa-mir-1291, hsa-mir-1292, hsa-mir-1293, hsa-mir-1296, hsa-mir-1302-4, hsa-mir-1303, hsa-mir-1304, hsa-mir-1306, hsa-mir-1307, hsa-mir-1322, hsa-mir-140, hsa-mir-1537, hsa-mir-1539, hsa-mir-15b, hsa-mir-16-2, hsa-mir-17, hsa-mir-1825, hsa-mir-18a, hsa-mir-1908, hsa-mir-1909, hsa-mir-1914, hsa-mir-192, hsa-mir-194-2, hsa-mir-19a, hsa-mir-19b-1,
hsa-mir-20a, hsa-mir-210, hsa-mir-2110, hsa-mir-2116, hsa-mir-22, hsa-mir-2277, hsa-mir-2278, hsa-mir-23c, hsa-mir-2467, hsa-mir-25, hsa-mir-2909, hsa-mir-301a, hsa-mir-3064, hsa-mir-30b, hsa-mir-30c-1, hsa-mir-30d, hsa-mir-30e, hsa-mir-3115, hsa-mir-3121, hsa-mir-3122, hsa-mir-3127, hsa-mir-3128, hsa-mir-3130-2, hsa-mir-3136, hsa-mir-3140,
hsa-mir-3146, hsa-mir-3150a, hsa-mir-3153, hsa-mir-3157, hsa-mir-3158-1, hsa-mir-3160-1, hsa-mir-3162, hsa-mir-3163, hsa-mir-3165, hsa-mir-3177, hsa-mir-3179-1, hsa-mir-3179-4, hsa-mir-3181, hsa-mir-3189, hsa-mir-3191, hsa-mir-3192, hsa-mir-3198-2, hsa-mir-3199-2, hsa-mir-320a, hsa-mir-320b-2, hsa-mir-324, hsa-mir-33a, hsa-mir-345, hsa-mir-3607, hsa-mir-361,
hsa-mir-3610, hsa-mir-3611, hsa-mir-3614, hsa-mir-3618, hsa-mir-3620, hsa-mir-3651, hsa-mir-3652, hsa-mir-3653, hsa-mir-3654, hsa-mir-3655, hsa-mir-3656, hsa-mir-3657, hsa-mir-3662, hsa-mir-3677, hsa-mir-3680-1, hsa-mir-3684, hsa-mir-375, hsa-mir-378j, hsa-mir-3909, hsa-mir-3912, hsa-mir-3916, hsa-mir-3917, hsa-mir-3936, hsa-mir-3939, hsa-mir-3941,
hsa-mir-3942, hsa-mir-423, hsa-mir-4263, hsa-mir-4295, hsa-mir-4306, hsa-mir-4308, hsa-mir-4315-1, hsa-mir-4315-2, hsa-mir-4326, hsa-mir-4422, hsa-mir-4434, hsa-mir-4438, hsa-mir-4440, hsa-mir-4441, hsa-mir-4444-1, hsa-mir-4448, hsa-mir-4449, hsa-mir-4453, hsa-mir-4467, hsa-mir-4470, hsa-mir-4485, hsa-mir-4498, hsa-mir-4503, hsa-mir-4504, hsa-mir-4506,
hsa-mir-4511, hsa-mir-4512, hsa-mir-4515, hsa-mir-4519, hsa-mir-4523, hsa-mir-454, hsa-mir-4639, hsa-mir-4642, hsa-mir-4644, hsa-mir-4646, hsa-mir-4647, hsa-mir-4651, hsa-mir-4655, hsa-mir-4657, hsa-mir-4658, hsa-mir-4663, hsa-mir-4688, hsa-mir-4700, hsa-mir-4707, hsa-mir-4720, hsa-mir-4721, hsa-mir-4723, hsa-mir-4727, hsa-mir-4730, hsa-mir-4738,
hsa-mir-4741, hsa-mir-4742, hsa-mir-4744, hsa-mir-4745, hsa-mir-4749, hsa-mir-4750, hsa-mir-4761, hsa-mir-4765, hsa-mir-4771-2, hsa-mir-4774, hsa-mir-4777, hsa-mir-4779, hsa-mir-4781, hsa-mir-4782, hsa-mir-4786, hsa-mir-4804, hsa-mir-484, hsa-mir-491, hsa-mir-499a, hsa-mir-5000, hsa-mir-5001, hsa-mir-5006, hsa-mir-5009, hsa-mir-5010, hsa-mir-5047,
hsa-mir-5089, hsa-mir-5090, hsa-mir-5091, hsa-mir-5094, hsa-mir-544b, hsa-mir-548a-3, hsa-mir-548ar, hsa-mir-548at, hsa-mir-548b, hsa-mir-548bb, hsa-mir-548d-1, hsa-mir-548e, hsa-mir-548o-2, hsa-mir-548u, hsa-mir-550a-1, hsa-mir-550a-2, hsa-mir-554, hsa-mir-558, hsa-mir-5581, hsa-mir-5582, hsa-mir-5585, hsa-mir-562, hsa-mir-567, hsa-mir-5697, hsa-mir-5706,
hsa-mir-576, hsa-mir-578, hsa-mir-579, hsa-mir-580, hsa-mir-583, hsa-mir-586, hsa-mir-588, hsa-mir-589, hsa-mir-590, hsa-mir-591, hsa-mir-593, hsa-mir-597, hsa-mir-600, hsa-mir-601, hsa-mir-6070, hsa-mir-6079, hsa-mir-6084, hsa-mir-609, hsa-mir-612, hsa-mir-6125, hsa-mir-6133, hsa-mir-620, hsa-mir-621, hsa-mir-623, hsa-mir-624,
hsa-mir-625, hsa-mir-628, hsa-mir-630, hsa-mir-636, hsa-mir-640, hsa-mir-643, hsa-mir-644a, hsa-mir-647, hsa-mir-6501, hsa-mir-6506, hsa-mir-6508, hsa-mir-6511b-2, hsa-mir-6512, hsa-mir-6514, hsa-mir-6516, hsa-mir-659, hsa-mir-664a, hsa-mir-6717, hsa-mir-6728, hsa-mir-6733, hsa-mir-6735, hsa-mir-6739, hsa-mir-6741, hsa-mir-6743, hsa-mir-6747,
hsa-mir-6748, hsa-mir-6751, hsa-mir-6752, hsa-mir-6758, hsa-mir-6759, hsa-mir-6766, hsa-mir-6770-3, hsa-mir-6776, hsa-mir-6778, hsa-mir-6780a, hsa-mir-6780b, hsa-mir-6781, hsa-mir-6783, hsa-mir-6785, hsa-mir-6786, hsa-mir-6790, hsa-mir-6797, hsa-mir-6800, hsa-mir-6801, hsa-mir-6802, hsa-mir-6803, hsa-mir-6804, hsa-mir-6805, hsa-mir-6806, hsa-mir-6807,
hsa-mir-6809, hsa-mir-6812, hsa-mir-6816, hsa-mir-6817, hsa-mir-6818, hsa-mir-6827, hsa-mir-6830, hsa-mir-6831, hsa-mir-6832, hsa-mir-6834, hsa-mir-6837, hsa-mir-6838, hsa-mir-6839, hsa-mir-6840, hsa-mir-6843, hsa-mir-6844, hsa-mir-6846, hsa-mir-6847, hsa-mir-6848, hsa-mir-6849, hsa-mir-6850, hsa-mir-6852, hsa-mir-6853, hsa-mir-6854, hsa-mir-6855,
hsa-mir-6856, hsa-mir-6859-3, hsa-mir-6861, hsa-mir-6862-1, hsa-mir-6862-2, hsa-mir-6864, hsa-mir-6865, hsa-mir-6866, hsa-mir-6868, hsa-mir-6869, hsa-mir-6873, hsa-mir-6874, hsa-mir-6877, hsa-mir-6878, hsa-mir-6882, hsa-mir-6884, hsa-mir-6885, hsa-mir-6890, hsa-mir-6894, hsa-mir-6895, hsa-mir-7106, hsa-mir-7108, hsa-mir-7109, hsa-mir-7110, hsa-mir-7111,
hsa-mir-7150, hsa-mir-7161, hsa-mir-761, hsa-mir-762, hsa-mir-765, hsa-mir-7851, hsa-mir-7974, hsa-mir-8077, hsa-mir-8086, hsa-mir-877, hsa-mir-92a-1, hsa-mir-93, hsa-mir-933, hsa-mir-937, hsa-mir-939, hsa-mir-940, hsa-mir-941-1, hsa-mir-941-2, hsa-mir-941-3, hsa-mir-941-4, hsa-mir-941-5, hsa-mir-943, hsa-mir-95, hsa-mir-98
